# porphyrin-containing compound biosynthetic process

Organism: Gallus gallus
Source: Gene Ontology annotations
Aspect: biological process
Evidence codes: IBA biological aspect of ancestor; IEA electronic annotation

The chemical reactions and pathways resulting in the formation of any member of a large group of derivatives or analogs of porphyrin. Porphyrin consists of a ring of four pyrrole nuclei linked each to the next at their alpha positions through a methine group.

Genes annotated directly (1):
- RSAD1 (radical S-adenosyl methionine domain containing 1): involved in, IEA; IBA

Genes annotated directly: involved in, IEA (5):
HMBS, CPOX, PPOX, UROD, ABCB6

Further genes annotated to more specific terms (9):
COX15 PGRMC1 FECH ABCB10 COX10 TATDN3 ALAS1 UROS A0A8V0YWF9

Identifier: GO:0006779
Parent terms: is a porphyrin-containing compound metabolic process; is a tetrapyrrole biosynthetic process
Child terms with annotated genes: uroporphyrinogen III biosynthetic process (1); heme biosynthetic process (13)
